# Oxidation of Branched-Chain Fatty Acids

Organism: Rattus norvegicus
Source: SMPDB, Enrichment Map gene sets
Note: members projected from human orthologs

Genes (11):
Abcd1 Abcd2 Acsl1 Aldh2 Cpt2 Crat Hacl1 Pex13 Pex14 Phyh Slc25a20

Identifier: SMP0000030
